# Slc24a2

Organism: Mus musculus
Source: miEAA, miRTarBase mature

microRNAs (26):
- mmu-miR-297b-5p
- mmu-miR-592-5p
- mmu-miR-9-5p
- mmu-miR-7b-5p
- mmu-miR-19b-3p
- mmu-miR-543-3p
- mmu-miR-466i-5p
- mmu-miR-181a-5p
- mmu-miR-466l-5p
- mmu-miR-17-5p
- mmu-miR-297a-5p
- mmu-miR-194-5p
- mmu-miR-466d-5p
- mmu-miR-297c-5p
- mmu-miR-301b-3p
- mmu-miR-425-5p
- mmu-miR-758-3p
- mmu-miR-5101
- mmu-miR-466n-5p
- mmu-miR-362-5p
- mmu-miR-544-5p
- mmu-miR-324-3p
- mmu-let-7b-5p
- mmu-miR-466k
- mmu-miR-26a-5p
- mmu-miR-340-5p
